GO term: succinate transmembrane transport
Species: Canis lupus familiaris
Database: Gene Ontology annotations
Description: The process in which succinate is transported across a membrane.
Identifier: GO:0071422
Synonyms: succinate membrane transport; transmembrane succinate transport
Parent terms: is a succinate transport; is a carboxylic acid transmembrane transport
Aspect: biological process
Evidence codes: IBA biological aspect of ancestor; IEA electronic annotation

Genes annotated directly (4):
- SLC13A2 (solute carrier family 13 member 2): involved in, IBA; IEA
- SLC25A10 (solute carrier family 25 member 10): involved in, IBA
- SLC13A5 (solute carrier family 13 member 5): involved in, IEA
- SLC13A3 (solute carrier family 13 member 3): involved in, IEA
